GOBP_ENDOSOMAL_TRANSPORT
Mus musculus, MSigDB 2026.2.Mm, GO biological process

endosomal transport

Exact source: GO:0016197

Members (313):
Abca1, Acap2, Actn2, Agap2, Akap5, Aktip, Aldh7a1, Alms1, Als2, Als2cl, Ankfy1, Ankrd27, Ankrd50, Anxa8, Ap1g1, Ap1s1, Ap1s2, Ap3d1, Ap5b1, Ap5m1, Ap5s1, Ap5z1, Arf6, Arfip1, Arfrp1,
Arhgap1, Arhgap44, Arhgap8, Arl1, Arl4c, Arl8a, Arl8b, Atg14, Atp6ap1, Atp9a, Baiap3, Bcl2l1, Becn1, Bet1l, Bloc1s1, Bloc1s2, Bloc1s6, Bltp1, Bltp3b, Btbd8, Ccdc22, Ccdc93, Cdc42, Chmp1a, Chmp1b,
Chmp1b2, Chmp2a, Chmp2b, Chmp3, Chmp4b, Chmp4c, Chmp5, Chmp6, Chmp7, Clec16a, Cln5, Cltc, Cmtm6, Commd1, Coro1a, Coro1c, Cracr2a, Ctsd, Dab2, Dctn1, Dennd10, Dennd1a, Dennd1b, Dennd1c, Dennd2a,
Dennd5a, Diaph3, Dmxl1, Dmxl2, Dnajc13, Dnm1l, Dop1a, Dop1b, Dpy30, Dync1li1, Ehbp1, Ehbp1l1, Ehd1, Ehd2, Ehd3, Ehd4, Eipr1, Emp2, Entr1, Epg5, Eps15, Eps15l1, Erc1, Evi5, Ezr,
Fcgr2b, Fhip1b, Flna, Gbf1, Gcc2, Gga1, Gga3, Gosr1, Grip1, Grip2, Gripap1, Heatr5a, Heatr5b, Hgs, Hook1, Hook2, Hook3, Htt, Ighm, Inpp5f, Itsn1, Itsn2, Kif16b, Lamtor1, Laptm4b,
Leprot, Leprotl1, Lmtk2, Lrba, Lrp2, Lrrc7, Lrrk2, Lyst, Magel2, Mamdc4, Map2k1, Map2k2, Mapk1, Mapk3, Mcoln1, Mfsd8, Micall1, Micall2, Mon2, Msn, Mtmr2, Mtmr4, Mvb12a, Myo1d, Myo5b,
Ndrg4, Nf2, Nsg1, Pdcd6ip, Pheta1, Pheta2, Picalm, Pik3c3, Pik3r4, Pikfyve, Pla2g3, Pla2g4e, Popdc1, Prepl, Ptpn23, Rab10, Rab11a, Rab11b, Rab11fip3, Rab11fip4, Rab12, Rab13, Rab14, Rab17, Rab21,
Rab22a, Rab29, Rab31, Rab35, Rab4b, Rab5a, Rab5b, Rab5c, Rab6a, Rab6b, Rab7, Rab7b, Rab8a, Rab8b, Rab9, Rab9b, Rabgef1, Rbsn, Rcsd1, Rdx, Reps1, Reps2, Rgp1, Rhobtb3, Ric1,
Rilp, Rnf126, Rufy1, Rufy4, Scarb2, Scrib, Sec13, Sec16a, Sec23a, Sgsm2, Sgsm3, Sh3glb1, Sh3tc2, Slc66a2, Snap23, Snap25, Snapin, Snf8, Snx1, Snx12, Snx16, Snx17, Snx18, Snx2, Snx27,
Snx3, Snx30, Snx31, Snx32, Snx33, Snx4, Snx5, Snx6, Snx7, Snx8, Snx9, Sorl1, Sort1, Spag9, Src, Stam, Stx11, Stx12, Stx16, Stx5a, Stx6, Stx7, Stx8, Tbc1d10a, Tbc1d10b,
Tbc1d10c, Tbc1d14, Tbc1d17, Tbc1d23, Tbc1d5, Tmcc1, Tmem30a, Tmem30b, Tmem50a, Tmem50b, Tmem87a, Tmem87b, Tmf1, Tom1, Trappc10, Trappc2, Trappc2l, Trappc9, Trarg1, Trim27, Ube2o, Ubxn6, Usp7, Vamp3, Vamp4,
Vcp, Vps11, Vps13b, Vps16, Vps25, Vps26a, Vps26b, Vps26c, Vps28, Vps29, Vps35, Vps35l, Vps36, Vps39, Vps4a, Vps4b, Vps50, Vps51, Vps52, Vps53, Vps54, Vta1, Vti1a, Vti1b, Was,
Washc1, Washc2, Washc3, Washc4, Washc5, Wdr81, Wdr91, Wipf3, Wipi1, Ykt6, Zdhhc2, Zfyve16, Zfyve9
